increased pulse pressure
Mus musculus, Mouse Genome Informatics, Mammalian Phenotype annotations of single-gene genotypes

increase in the difference between systolic and diastolic blood pressure

Identifier: MP:0006265
Parent terms: is a abnormal pulse pressure

Genes whose perturbation gives this phenotype (4):
- Add2 (adducin 2): Add2<tm1Feb>/Add2<tm1Feb> PMID:10988280
- Egfr (epidermal growth factor receptor): Egfr<wa2>/Egfr<wa2> PMID:25997932
- Gpr37l1 (G protein-coupled receptor 37-like 1): Gpr37l1<tm1d(EUCOMM)Wtsi>/Gpr37l1<tm1d(EUCOMM)Wtsi> PMID:29625592
- Mus81 (MUS81 structure-specific endonuclease subunit): Mus81<tm1Esse>/Mus81<tm1Esse> PMID:17293478
